# ML308 Analog

Organism: Homo sapiens
Source: Probes & Drugs

Targets (4):
- TDP1 (tyrosyl-DNA phosphodiesterase 1): biochemical pActivity 6.0
- RORC (RAR related orphan receptor C): biochemical pActivity 4.62
- FBXO3 (F-box protein 3): biochemical pActivity 4.8
- KDM4E (lysine demethylase 4E): biochemical pActivity 4.55
